Organism: Homo sapiens
Source: Enrichr library InterPro Domains 2019
Set type: genes whose proteins contain a domain or belong to a family
Resource: https://www.ebi.ac.uk/interpro/

Genes (10):
C4B, A2ML1, C4A, A2M, C3, C5, PZP, C4B_2, CD109, CPAMD8

Gene set: Macroglobulin domain
